DAUDI (part 2 of 2)
Homo sapiens, Harmonizome dataset COSMIC Cell Line Gene Mutation Profiles

A immortal human blood cell line cell that has the characteristics: Burkitt's lymphoma. Sensitive to lymphokine-activated killer cells but resistant to natural killer cells. Back up culture of ECA3011. (Cell Line Ontology, CLO_0050991)

Set type: cell line
Association: gene-cell line associations by mutation of gene in cell line
Measurement: gene mutation by data aggregation

Genes, continued:
MIIP, MIOS, MIPOL1, MIR3654, MITF, MKLN1, MKRN1, MLLT10, MLLT3, MLLT6, MME, MMP13, MMP16, MMP20, MMP24, MMP25, MMP3, MMP7, MOB4, MORC4, MORF4L1, MOS, MOSPD1, MOV10, MPDZ,
MPHOSPH10, MPP1, MPPED2, MPZ, MRPL57, MRPS28, MRRF, MRTFA, MRTO4, MS4A12, MSANTD1, MSANTD2, MSI2, MSL1, MSL2, MSL3, MSN, MSTN, MTA1, MTCL2, MTDH, MTF1, MTF2, MTM1, MTMR1,
MTMR14, MTMR3, MTMR4, MTOR, MTPN, MUC12, MUC20, MUC4, MXI1, MXRA8, MYADM, MYBBP1A, MYBL1, MYCBP2, MYCL, MYCN, MYEF2, MYF6, MYH1, MYH10, MYH11, MYH13, MYH2, MYH3, MYH4,
MYH6, MYH7, MYH9, MYL6, MYLK4, MYNN, MYO18A, MYO1D, MYO1F, MYO3A, MYO3B, MYO7B, MYO9A, MYOD1, MYOM2, MYOZ1, MYSM1, MYT1, MYT1L, N4BP1, N4BP2, N4BP2L1, N4BP2L2, NAA10, NAA16,
NAA30, NAA35, NALCN, NALF1, NALF2, NAMPT, NANOS3, NAP1L1, NAPSB, NAV1, NAV2, NAV3, NBEA, NBL1, NBPF10, NBPF14, NBPF9, NCALD, NCDN, NCK1, NCOA1, NCOA2, NCOA6, NCOR1, NDEL1,
NDFIP1, NDST1, NDST2, NDST4, NDUFA9, NDUFS1, NDUFS4, NEB, NECTIN1, NEDD4L, NEFM, NEK1, NELL1, NEO1, NETO1, NEURL4, NEUROD1, NEUROD2, NEUROD6, NEXMIF, NEXN, NF1, NFASC, NFAT5, NFATC2,
NFATC3, NFE2L1, NFIA, NFIB, NFIC, NFIL3, NFIX, NFKBIA, NFRKB, NFYA, NHS, NHSL1, NIPBL, NKAIN2, NKRF, NKTR, NKX1-1, NKX2-1, NKX2-2, NKX2-3, NKX2-4, NLGN1, NLGN3, NLK, NLRP2,
NLRP6, NNAT, NOC2L, NOG, NOL4, NONO, NOP58, NOS1, NOTCH1, NOTCH2, NOVA1, NOVA2, NOXRED1, NPAS3, NPAS4, NPAT, NPEPPS, NPHP4, NPR2, NPTN, NR1D1, NR1D2, NR2E1, NR2F1, NR2F2,
NR3C1, NR3C2, NR4A2, NR4A3, NR6A1, NRAP, NRARP, NRAS, NRBF2, NRBP1, NRCAM, NRDC, NRF1, NRG1, NRG2, NRG3, NRIP1, NRN1, NRP1, NRP2, NRXN1, NRXN2, NRXN3, NSD1, NSD2,
NSD3, NSFL1C, NSG1, NT5C1B, NTN1, NTNG1, NTRK3, NTSR1, NUCB2, NUDCD3, NUFIP2, NUMA1, NUMB, NUP214, NUP58, NUP98, NUTF2, NXPH1, NXPH3, NXPH4, OAZ2, OCRL, ODF2, OFCC1, OGA,
OGDH, OGT, OLA1, OLFM1, OLFM3, OMD, OMG, ONECUT1, ONECUT2, ONECUT3, OPA1, OPCML, OPTC, OR10A2, OR10G6, OR10H3, OR10S1, OR10Z1, OR13C4, OR2A4, OR2L1P, OR2M5, OR2T3, OR2V2, OR4A13P,
OR4A16, OR4C15, OR51E1, OR5AC2, OR5D18, OR5H1, OR5M8, OR5P3, OR6C68, OR6M1, ORAI1, ORMDL2, OSBPL6, OSBPL9, OSGEP, OSGEPL1, OSR2, OTOG, OTP, OTUB1, OTUD7B, OTX2, OVCH1, OXCT2, P3H3,
P4HA3, PABIR1, PABPC1, PABPC1L, PABPC3, PABPC4, PAFAH1B1, PAIP2, PAK3, PALM2AKAP2, PALS1, PAM, PAN3, PANK1, PANK2, PANK3, PANX2, PANX3, PAPLN, PAPOLA, PAPOLB, PAPOLG, PAPPA, PAQR9, PARD3,
PARP11, PARP6, PARP8, PARVA, PASK, PATL1, PATZ1, PAX2, PAX3, PAX5, PAX6, PAX8, PAX9, PAXBP1, PAXIP1, PBRM1, PBX1, PBX2, PBX3, PC, PCBP1, PCBP2, PCBP4, PCCA, PCDH1,
PCDH11Y, PCDH12, PCDH17, PCDH19, PCDH7, PCDH8, PCDH9, PCDHA1, PCDHA10, PCDHA11, PCDHA12, PCDHA13, PCDHA2, PCDHA3, PCDHA4, PCDHA5, PCDHA6, PCDHA7, PCDHA8, PCDHA9, PCDHAC1, PCDHAC2, PCDHGC4, PCED1A, PCF11,
PCK2, PCLO, PCM1, PCMTD1, PCNP, PCNX1, PCNX2, PCSK5, PCYT1B, PDCD10, PDCD11, PDCL2, PDE12, PDE1B, PDE4B, PDE4DIP, PDGFB, PDIK1L, PDLIM5, PDP1, PDS5A, PDS5B, PDSS1, PDSS2, PDZD2,
PDZD4, PDZD8, PEA15, PELI1, PEX13, PEX5, PEX5L, PFAS, PFDN2, PFKFB2, PFKFB3, PFN2, PGK1, PGM1, PHC3, PHF10, PHF12, PHF13, PHF14, PHF20, PHF20L1, PHF21A, PHF23, PHF3, PHF8,
PHIP, PHLDA3, PHLDB1, PHLDB2, PHOX2B, PHTF2, PHYHIP, PHYHIPL, PI4KB, PIAS1, PIAS2, PICALM, PIGA, PIGG, PIGX, PIK3C2A, PIK3C2B, PIK3CA, PIK3R3, PIKFYVE, PIN4, PIP4K2B, PIP4K2C, PITX2, PKD1L2,
PKHD1, PKIA, PKM, PKN2, PKNOX2, PKP4, PLAAT3, PLAG1, PLAGL2, PLB1, PLCH2, PLCL1, PLCL2, PLEKHA5, PLEKHA6, PLEKHB2, PLEKHG4B, PLG, PLP1, PLPP1, PLPP2, PLPPR1, PLTP, PLXNA1, PLXNA2,
PLXNB1, PLXND1, PMFBP1, PNISR, PNN, PODN, POGZ, POLA1, POLD3, POM121, POPDC1, PORCN, POTEC, POTEI, POU2F1, POU2F2, POU3F1, POU3F2, POU3F4, POU4F1, POU4F2, POU4F3, POU6F2, PPARG, PPARGC1A,
PPFIA2, PPFIA4, PPID, PPIE, PPIP5K1, PPIP5K2, PPM1A, PPM1B, PPM1E, PPM1J, PPM1N, PPP1CB, PPP1CC, PPP1R12A, PPP1R12B, PPP1R12C, PPP2CA, PPP2R2A, PPP2R2B, PPP2R5A, PPP2R5D, PPP2R5E, PPP3CA, PPP3CB, PPP3R1,
PPP4R1, PPP4R2, PPP4R3A, PPP4R3B, PPP6C, PPP6R3, PRAMEF11, PRB3, PRCC, PRDM1, PRDM10, PRDM12, PRDM13, PRDM4, PRDM6, PRDM8, PREPL, PREX1, PRG4, PRIM1, PRKAA2, PRKAB1, PRKAR1A, PRKCA, PRKCB,
PRKCE, PRKD1, PRKG1, PRKRA, PRMT5, PRMT6, PRMT8, PROX1, PRPF3, PRPF38B, PRPF39, PRPF40A, PRPF40B, PRPS1, PRPSAP1, PRR7, PRRC2A, PRRC2B, PRRT2, PRRX1, PRSS38, PRXL2B, PSEN2, PSG1, PSG8,
PSKH1, PSMB3, PSMB5, PSMB7, PSMD1, PSMD10, PSMD14, PSMD2, PSMD6, PSME3, PSME4, PSPC1, PSTPIP1, PTAFR, PTBP2, PTBP3, PTCH1, PTCHD1, PTCHD4, PTEN, PTGER2, PTK2, PTK2B, PTP4A1, PTP4A2,
PTPN12, PTPN2, PTPN3, PTPN4, PTPN9, PTPRA, PTPRD, PTPRF, PTPRG, PTPRK, PTPRT, PTPRZ1, PUM1, PUM2, PURA, PURB, PURG, PWWP2A, PXK, QKI, QPCT, QPRT, QRICH1, QSER1, QTMAN,
R3HDM1, RAB10, RAB11A, RAB11FIP1, RAB12, RAB14, RAB1A, RAB33A, RAB39B, RAB3GAP1, RAB6A, RAB8A, RAB9B, RABGAP1, RABGAP1L, RABIF, RAD23B, RAD54L2, RADIL, RAF1, RAI1, RAI2, RALA, RALGAPA1, RALGAPB,
RAN, RANBP17, RANBP2, RANBP6, RANBP9, RAP1GDS1, RAP2A, RAP2B, RAP2C, RAPGEF1, RAPGEF4, RAPGEF5, RAPGEF6, RAPH1, RARA, RARB, RASAL2, RASGRP3, RASGRP4, RASL10B, RAVER2, RBAK, RBBP5, RBBP6, RBBP7,
RBFOX1, RBFOX2, RBM10, RBM12, RBM12B, RBM14, RBM15, RBM19, RBM26, RBM27, RBM33, RBM38, RBM39, RBM4, RBM41, RBM46, RBM4B, RBM5, RBM6, RBMS1, RBMX, RBMXL3, RBPMS, RBX1, RC3H1,
RC3H2, RCOR3, RDH10, RDX, RELCH, RELL2, RELN, REPS2, RERE, RET, RETREG2, RETREG3, REV3L, RFC1, RFLNB, RFPL4A, RFX2, RFX3, RFX7, RGL1, RGS12, RGS7, RGS7BP, RHBDF1, RHOA,
RHOB, RHOQ, RIC8B, RICTOR, RIMKLB, RIMS1, RIMS2, RIN2, RIOK3, RMND5A, RND3, RNF10, RNF103, RNF11, RNF111, RNF113A, RNF114, RNF115, RNF128, RNF130, RNF138, RNF139, RNF14, RNF146, RNF149,
RNF150, RNF157, RNF167, RNF180, RNF19A, RNF19B, RNF2, RNF214, RNF217, RNF26, RNF38, RNF44, ROBO1, ROCK1, ROCK2, RORA, RPGRIP1L, RPH3AL, RPL11, RPL15, RPL27, RPL4, RPL5, RPN1, RPP25,
RPP38, RPRD1A, RPRD1B, RPRD2, RPRML, RPS12P22, RPS4X, RPS6KA3, RPS6KB1, RPS6KC1, RRAGA, RRAGC, RRBP1, RRM2B, RSBN1, RSPO2, RSU1, RTL1, RTL9, RTN2, RTN4, RTN4RL2, RTP2, RTTN, RUFY3,
RUNDC3B, RUNX1, RUNX1T1, RUNX2, RWDD3, RXRB, RYBP, RYR2, RYR3, SACK1D, SACM1L, SACS, SALL1, SALL2, SALL4, SAMD4A, SAMD4B, SAMD8, SANBR, SAP30L, SAR1A, SASH1, SATB1, SATB2, SBF2,
SCAF4, SCAF8, SCAI, SCAMP5, SCAP, SCAPER, SCMH1, SCML2, SCN10A, SCN11A, SCN1A, SCN2A, SCN3A, SCN4A, SCN5A, SCN7A, SCN8A, SCN9A, SCRT1, SCRT2, SCUBE1, SCUBE2, SCUBE3, SDCCAG8, SDHAF2,
SDHAF3, SEC22A, SEC31A, SEC61A2, SEC62, SEH1L, SEL1L3, SEMA3A, SEMA5B, SEMA6A, SEMA6C, SEMA6D, SENP1, SENP3, SEPTIN3, SEPTIN6, SEPTIN7, SERBP1, SERF2, SERHL2, SERPINB11, SERPINB3, SERPINH1, SERTAD2, SESTD1,
SET, SETBP1, SETD2, SETD3, SETD5, SETDB1, SETX, SF1, SF3A1, SF3A3, SF3B1, SFN, SFPQ, SFR1, SFRP1, SFRP2, SFRP5, SGCZ, SGIP1, SGMS1, SGSM2, SH2B3, SH2D3A, SH2D3C, SH3BP4,
SH3GLB1, SH3KBP1, SH3PXD2A, SH3RF2, SHC3, SHCBP1, SHF, SHH, SHISA6, SHISA9, SHISAL1, SHOC2, SHOX2, SHTN1, SIAH1, SIAH2, SIGLEC14, SIK2, SIK3, SIM2, SIN3A, SIPA1L3, SIX1, SIX2, SIX3,
SIX4, SKI, SKOR1, SKOR2, SLC12A1, SLC12A2, SLC12A5, SLC13A1, SLC17A9, SLC20A1, SLC22A17, SLC22A2, SLC22A4, SLC25A14, SLC25A28, SLC25A3, SLC25A5, SLC26A11, SLC32A1, SLC35A2, SLC35B3, SLC35D3, SLC35E3, SLC35F1, SLC38A10,
SLC38A9, SLC39A14, SLC40A1, SLC44A1, SLC4A3, SLC4A4, SLC4A7, SLC5A3, SLC61A1, SLC67A1, SLC6A14, SLC6A17, SLC6A20, SLC6A5, SLC6A8, SLC6A9, SLC71A1, SLC7A14, SLC7A2, SLC7A6, SLC8A1, SLC8A3, SLC9A1, SLC9A5, SLC9A6,
SLCO1B3, SLCO3A1, SLCO5A1, SLF2, SLIT1, SLIT2, SLITRK1, SLITRK2, SLITRK3, SLITRK4, SLITRK5, SLMAP, SLTM, SMAD2, SMAD3, SMAD4, SMAD5, SMAD6, SMAD7, SMAP1, SMARCA1, SMARCA2, SMARCA4, SMARCA5, SMARCB1,
SMARCC2, SMARCD1, SMARCD3, SMC1A, SMC5, SMC6, SMG1, SMG6, SMG7, SMG8, SMG9, SMNDC1, SMOC2, SMOX, SMPD3, SMTN, SMURF2, SMYD3, SMYD4, SNAP25, SND1, SNPH, SNRK, SNRPA1, SNRPN,
SNX10, SNX12, SNX13, SNX18, SNX2, SNX27, SNX4, SOBP, SOCS3, SOCS4, SOCS7, SON, SORBS1, SORCS1, SORT1, SOS1, SOSTDC1, SOX1, SOX10, SOX11, SOX12, SOX14, SOX18, SOX2, SOX21,
SOX30, SOX5, SOX6, SP1, SP3, SP4, SP5, SP6, SP9, SPAG17, SPAG7, SPAG9, SPATA13, SPATA17, SPATA18, SPATA31A6, SPATA4, SPATS2L, SPC25, SPDYA, SPEG, SPEN, SPI1, SPIC, SPIN1,
SPNS1, SPON1, SPOPL, SPRY2, SPTAN1, SRCAP, SRCIN1, SREK1, SRF, SRGAP1, SRGAP2, SRGAP3, SRP54, SRPK1, SRPK2, SRPRA, SRR, SRRM2, SRSF1, SRSF10, SRSF11, SRSF5, SRSF7, SS18, SSBP3,
ST8SIA1, ST8SIA2, ST8SIA3, ST8SIA4, STAB1, STAB2, STAG1, STAG2, STAT3, STAT5A, STAT5B, STAU1, STAU2, STIM1, STK3, STK35, STK36, STOX2, STRADB, STRBP, STRN3, STT3B, STX16, STX17, STX6,
STXBP1, SUCLA2, SUCLG2, SULF1, SULF2, SULT1A2, SULT4A1, SUMO2, SUN2, SUPT16H, SUPT3H, SUPV3L1, SUSD4, SUV39H2, SUZ12, SV2B, SV2C, SVEP1, SYCP2, SYMPK, SYN1, SYN2, SYNCRIP, SYNE1, SYNGAP1,
SYNGR1, SYNRG, SYS1, SYT1, SYT14, SYT17, SYT6, SYT9, SYTL4, SZRD1, TAB3, TACC2, TACR1, TAF1, TAF4B, TAF5, TAF5L, TAF9, TAF9B, TAFA5, TANC2, TAOK1, TAOK2, TAOK3, TARBP2,
TARS2, TASOR, TBC1D12, TBC1D20, TBC1D5, TBC1D8B, TBL1XR1, TBR1, TBX15, TBX18, TBX19, TBX3, TBX6, TBXAS1, TCERG1, TCF12, TCF20, TCF3, TCF4, TCF7, TCF7L2, TCTN1, TDRD1, TEAD1, TEF,
TEK, TEKT5, TENM1, TENM2, TENM4, TENT4A, TENT4B, TENT5A, TET3, TEX10, TEX13A, TEX2, TFAP2A, TFAP2B, TFAP2D, TFAP4, TFDP1, TFDP2, TFEC, TGFB2, TGFB3, TGFBRAP1, THAP2, THBS3, THOC2,
THRA, THRB, THSD7A, TIAL1, TIAM1, TIMM8A, TIPARP, TJP1, TLE1, TLE3, TLE4, TLK1, TLK2, TLN2, TLNRD1, TLR1, TLX3, TM7SF3, TM9SF1, TM9SF3, TMC1, TMED5, TMEFF2, TMEM11, TMEM138,
TMEM151B, TMEM161B, TMEM164, TMEM168, TMEM178A, TMEM179, TMEM18, TMEM185A, TMEM240, TMEM35A, TMEM39A, TMEM39B, TMEM47, TMEM53, TMEM60, TMEM63B, TMEM81, TMEM94, TMPO, TNC, TNFRSF10C, TNIK, TNIP1, TNIP3, TNKS,
TNNT3, TNPO1, TNPO3, TNR, TNRC6A, TNRC6B, TNRC6C, TNXB, TOB1, TOP2B, TOPORS, TOX, TOX2, TOX3, TOX4, TP53, TP53BP1, TP63, TP73, TPM1, TPM3, TPM4, TRA2A, TRA2B, TRAF3,
TRAK2, TRAPPC10, TRAPPC8, TRH, TRHDE, TRHR, TRIB2, TRIM2, TRIM23, TRIM24, TRIM27, TRIM29, TRIM33, TRIM39, TRIM41, TRIM46, TRIM51, TRIM54, TRIM8, TRIM9, TRIO, TRIP12, TRPA1, TRPC1, TRPC4,
TRPC4AP, TRPC5, TRPC6, TRPC7, TRPM3, TRPM7, TRPS1, TRPV6, TSC2, TSC22D2, TSGA10, TSHZ1, TSHZ2, TSHZ3, TSLIG3A, TSPAN5, TSPAN9, TSSK3, TSSK4, TSTD2, TTBK2, TTC14, TTC17, TTC3, TTC39C,
TTN, TUB, TUBA1A, TUBA1B, TUBA1C, TUBA3E, TUBA4A, TUBB, TUBB3, TUBB4B, TUBG1, TULP4, TUT4, TWIST1, TWIST2, U2SURP, UAP1, UBA3, UBAP1, UBAP2L, UBB, UBE2D3, UBE2E2, UBE2E3, UBE2G1,
UBE2H, UBE2K, UBE2L3, UBE2M, UBE2N, UBE2O, UBE2Q2, UBE2QL1, UBE2R2, UBE2V2, UBE2W, UBE2Z, UBE3A, UBE3C, UBE4A, UBE4B, UBFD1, UBL7, UBN2, UBQLN4, UBR1, UBR2, UBR3, UBR4, UBR5,
UBTF, UBXN2A, UGP2, UGT1A10, UGT2B11, UHRF1, UHRF2, UIMC1, UNC119, UNC5D, UNC79, UNC80, UNK, UPF1, UPF2, UPF3B, UROC1, USF3, USP19, USP24, USP30, USP31, USP32, USP34, USP35,
USP49, USP5, USP54, USP7, USP9X, UTRN, UTY, UVRAG, VANGL2, VAPA, VAV2, VAV3, VBP1, VCAN, VCF2, VCL, VCP, VCPIP1, VDAC2, VDAC3, VEGFA, VEGFC, VEZF1, VGLL3, VIRMA,
VKORC1L1, VLDLR, VN1R1, VPS11, VPS13B, VPS13C, VPS13D, VPS18, VPS25, VPS35, VPS53, VPS54, VSIG8, VSNL1, VSTM2A, VTI1A, VWC2L, VWDE, WAC, WAPL, WASF2, WASHC4, WDFY2, WDFY3, WDPCP,
WDR12, WDR20, WDR26, WDR33, WDR35, WDR36, WDR4, WDR44, WDR7, WDR81, WDR91, WFS1, WHRN, WIPF2, WIPI2, WNK1, WNK2, WNK3, WNT10A, WNT2, WNT3, WNT5A, WNT7A, WNT7B, WNT8B,
WRN, WT1, WTAP, WWC2, WWOX, WWP1, XKR4, XKR6, XKRX, XPO4, XPO6, XPR1, XRN1, XRN2, XYLT1, XYLT2, YAP1, YBX1, YBX3, YJU2B, YLPM1, YOD1, YPEL3, YPEL5, YTHDC1,
YTHDC2, YTHDF2, YTHDF3, YWHAE, YWHAH, YWHAQ, YWHAZ, YY1, ZBTB1, ZBTB10, ZBTB16, ZBTB18, ZBTB2, ZBTB20, ZBTB21, ZBTB26, ZBTB3, ZBTB33, ZBTB37, ZBTB40, ZBTB43, ZBTB44, ZBTB6, ZBTB7A, ZBTB7B,
ZBTB7C, ZC3H12B, ZC3H12C, ZC3H14, ZC3H15, ZC3H4, ZC3H6, ZC3H7B, ZCCHC2, ZCCHC3, ZCCHC8, ZDHHC14, ZDHHC15, ZDHHC17, ZDHHC21, ZDHHC22, ZDHHC3, ZDHHC5, ZDHHC9, ZEB1, ZEB2, ZFAND3, ZFAND5, ZFAND6, ZFAT,
ZFC3H1, ZFHX3, ZFHX4, ZFP36L1, ZFP36L2, ZFP37, ZFP62, ZFP64, ZFP91, ZFP91-CNTF, ZFPM2, ZFR, ZFTRAF1, ZFX, ZFYVE19, ZFYVE9, ZHX1, ZIC2, ZIC3, ZIC4, ZIC5, ZKSCAN7, ZKSCAN8, ZMIZ1, ZMYM1,
ZMYM2, ZMYM3, ZMYM4, ZMYND11, ZMYND8, ZNF106, ZNF133, ZNF140, ZNF143, ZNF148, ZNF160, ZNF205, ZNF207, ZNF263, ZNF277, ZNF28, ZNF281, ZNF292, ZNF3, ZNF317, ZNF326, ZNF35, ZNF362, ZNF366, ZNF384,
ZNF385B, ZNF407, ZNF418, ZNF423, ZNF432, ZNF451, ZNF454, ZNF462, ZNF496, ZNF513, ZNF516, ZNF526, ZNF532, ZNF544, ZNF549, ZNF554, ZNF574, ZNF580, ZNF582, ZNF586, ZNF592, ZNF605, ZNF606, ZNF608, ZNF609,
ZNF615, ZNF622, ZNF629, ZNF638, ZNF641, ZNF644, ZNF652, ZNF654, ZNF655, ZNF692, ZNF697, ZNF703, ZNF706, ZNF710, ZNF711, ZNF729, ZNF740, ZNF768, ZNF777, ZNF792, ZNF800, ZNF816, ZNF823, ZNF827, ZNF835,
ZNF85, ZNRF1, ZNRF3, ZP1, ZRANB1, ZSCAN29, ZSWIM2, ZSWIM5, ZSWIM6, ZSWIM8, ZZEF1, ZZZ3
